# Eye-eye Photoreceptor Cell

Organism: Homo sapiens
Source: Enrichr library Tabula Sapiens
Set type: marker genes of a cell type
Resource: https://tabula-sapiens-portal.ds.czbiohub.org/

Genes (100):
- GNB1 (G protein subunit beta 1)
- FAU (FAU ubiquitin like and ribosomal protein S30 fusion)
- MT-ND2 (mitochondrially encoded NADH dehydrogenase 2)
- RPL34 (ribosomal protein L34)
- RPL3 (ribosomal protein L3)
- H4C3 (H4 clustered histone 3)
- GUK1 (guanylate kinase 1)
- RPS13 (ribosomal protein S13)
- PDE6A (phosphodiesterase 6A)
- RPLP1 (ribosomal protein lateral stalk subunit P1)
- YBX1 (Y-box binding protein 1)
- MT-CO3 (mitochondrially encoded cytochrome c oxidase III)
- RPL18A (ribosomal protein L18a)
- MT-CYB (mitochondrially encoded cytochrome b)
- RPS28 (ribosomal protein S28)
- RPS6 (ribosomal protein S6)
- TPT1 (tumor protein, translationally-controlled 1)
- RPS4X (ribosomal protein S4 X-linked)
- RPLP0 (ribosomal protein lateral stalk subunit P0)
- MT-ND1 (mitochondrially encoded NADH dehydrogenase 1)
- FTL (ferritin light chain)
- TUBA1B (tubulin alpha 1b)
- MYL6 (myosin light chain 6)
- MT-CO1 (mitochondrially encoded cytochrome c oxidase I)
- EPB41L2 (erythrocyte membrane protein band 4.1 like 2)
- RPL8 (ribosomal protein L8)
- RTBDN (retbindin)
- PTMA (prothymosin alpha)
- RIMS2 (regulating synaptic membrane exocytosis 2)
- RPS3A (ribosomal protein S3A)
- RPL35A (ribosomal protein L35a)
- CPE (carboxypeptidase E)
- RPS24 (ribosomal protein S24)
- EIF1 (eukaryotic translation initiation factor 1)
- CLUL1 (clusterin like 1)
- RPL36 (ribosomal protein L36)
- HMGN1 (high mobility group nucleosome binding domain 1)
- MAP1B (microtubule associated protein 1B)
- RPL23A (ribosomal protein L23a)
- RPS15A (ribosomal protein S15a)
- RPS11 (ribosomal protein S11)
- NTM (neurotrimin)
- HSP90AA1 (heat shock protein 90 alpha family class A member 1)
- RPS23 (ribosomal protein S23)
- RPL21 (ribosomal protein L21)
- RPS9 (ribosomal protein S9)
- MT-ATP6 (mitochondrially encoded ATP synthase 6)
- RPS27 (ribosomal protein S27)
- EEF1A1 (eukaryotic translation elongation factor 1 alpha 1)
- RPL14 (ribosomal protein L14)
- RPS8 (ribosomal protein S8)
- YBX3 (Y-box binding protein 3)
- CNGB1 (cyclic nucleotide gated channel subunit beta 1)
- MT-CO2 (mitochondrially encoded cytochrome c oxidase II)
- GAPDH (glyceraldehyde-3-phosphate dehydrogenase)
- GNGT1 (G protein subunit gamma transducin 1)
- RPS25 (ribosomal protein S25)
- RPS16 (ribosomal protein S16)
- RPS29 (ribosomal protein S29)
- RPL26 (ribosomal protein L26)
- KCNV2 (potassium voltage-gated channel modifier subfamily V member 2)
- CNGA1 (cyclic nucleotide gated channel subunit alpha 1)
- RPS7 (ribosomal protein S7)
- RPS14 (ribosomal protein S14)
- PKM (pyruvate kinase M1/2)
- FTH1 (ferritin heavy chain 1)
- GNAT1 (G protein subunit alpha transducin 1)
- VAMP2 (vesicle associated membrane protein 2)
- RPL7A (ribosomal protein L7a)
- RPS15 (ribosomal protein S15)
- RPS18 (ribosomal protein S18)
- RPL41 (ribosomal protein L41)
- NRL (neural retina leucine zipper)
- COXFA4 (cytochrome c oxidase associated subunit FA4)
- TUBB4B (tubulin beta 4B class IVb)
- RPL6 (ribosomal protein L6)
- RPS19 (ribosomal protein S19)
- RHO (rhodopsin)
- RPL9 (ribosomal protein L9)
- RCVRN (recoverin)
- RPL35 (ribosomal protein L35)
- MT-ND4 (mitochondrially encoded NADH dehydrogenase 4)
- ARL4D (ARF like GTPase 4D)
- ROM1 (retinal outer segment membrane protein 1)
- RPL11 (ribosomal protein L11)
- RPL13A (ribosomal protein L13a)
- H3-3B (H3.3 histone B)
- RPS27A (ribosomal protein S27a)
- MT-ND3 (mitochondrially encoded NADH dehydrogenase 3)
- RPL32 (ribosomal protein L32)
- PLEKHB1 (pleckstrin homology domain containing B1)
- RPS3 (ribosomal protein S3)
- ENO2 (enolase 2)
- RPL39 (ribosomal protein L39)
- RPL37A (ribosomal protein L37a)
- RPS5 (ribosomal protein S5)
- RPL28 (ribosomal protein L28)
- UNC119 (unc-119 lipid binding chaperone)
- LAPTM4B (lysosomal protein transmembrane 4 beta)
- AIPL1 (AIP like 1 HSP90 co-chaperone)
